# embryonic/larval gut

Organism: Drosophila melanogaster
Source: Alliance of Genome Resources curated wild-type expression
Further genes annotated only to more specific terms: 2255

Structure consisting of the embryonic/larval foregut, midgut and hindgut.

Genes expressed here (106):
- Hr38 (Hormone receptor-like in 38): (third instar larval stage, RT-PCR) PMID:21084378
- Pvf2 (PDGF- and VEGF-related factor 2): (third instar larval stage, in situ reporter) PMID:18284659; (embryonic stage 14, in situ reporter) PMID:18284659
- GABPI (beta4GalNAcTB pilot): (embryonic stage, RNA in situ) PMID:18719403
- Gr28b (Gustatory receptor 28b): (larval stage, in situ reporter) PMID:11257221
- mri (mrityu): (embryonic stage 12, RNA in situ) PMID:17486548; (embryonic stage 16, RNA in situ) PMID:17486548; 5 more
- aay (astray): (embryonic stage 16, RNA in situ) PMID:11102367; (embryonic stage 17, RNA in situ) PMID:11102367
- Hr3 (Hormone receptor 3): (embryonic stage 16, immunohistochemistry) PMID:9165123; (embryonic stage 15, immunohistochemistry) PMID:9165123; 1 more
- PRAS40 (Proline-rich Akt substrate 40 kDa): (third instar larval stage, RT-PCR) PMID:22264732
- Synj (Synaptojanin): (third instar larval stage, in situ reporter) PMID:21931740
- RFeSP (Rieske iron-sulfur protein): (third instar larval stage, RNA in situ) PMID:20652954
- otk2 (off-track2): (embryonic stage 15, immunohistochemistry) PMID:25010066; (embryonic stage 17, immunohistochemistry) PMID:25010066; 6 more
- Hsp60C (Heat shock protein 60C): (third instar larval stage, RNA in situ) PMID:16385159
- Debcl (Death executioner Bcl-2): (embryonic stage 13, RNA in situ) PMID:10801447
- PCNA (Proliferating cell nuclear antigen): (embryonic stage 13, RNA in situ) PMID:23979936
- LanB1 (LanB1): (embryonic stage 16, immunohistochemistry) PMID:19906841
- Muc18B (Mucin 18B): (third instar larval stage, RT-PCR) PMID:18725942
- sn (singed): (wandering third instar larval stage, western) PMID:17855510
- dsx (doublesex): (wandering third instar larval stage, in situ reporter) PMID:20454565
- amn (amnesiac): (wandering third instar larval stage, in situ reporter) PMID:16182526
- Sps2 (Selenophosphate synthetase 2): (embryonic stage 15, RNA in situ) PMID:11258485; (embryonic stage 13, RNA in situ) PMID:11258485; 3 more
- Drip (drip): (embryonic stage 14, RNA in situ) PMID:15800049; (embryonic stage 12, RNA in situ) PMID:15800049; 5 more
- Hsl (Hormone-sensitive lipase): (embryonic stage 14, RNA in situ) PMID:22505614
- sud1 (sudestada1): (third instar larval stage, RT-PCR) PMID:24550463
- mthl9 (methuselah-like 9): (embryonic stage 12, RNA in situ) PMID:22711569; (embryonic stage 13, RNA in situ) PMID:22711569; 4 more
- krz (kurtz): (embryonic stage 16, immunohistochemistry) PMID:21437272; (embryonic stage 13, RNA in situ) PMID:21437272; 12 more
- egr (eiger): (wandering third instar larval stage, in situ reporter)
- defl (deflated): (embryonic stage 13, RNA in situ) PMID:19326441; (embryonic stage 14, RNA in situ) PMID:19326441; 8 more
- Ugt36A1 (UDP-glycosyltransferase family 36 member A1): (larval stage, in situ reporter) PMID:23445342
- vnd (ventral nervous system defective): (third instar larval stage, immunohistochemistry) PMID:21422076
- esg (escargot): (third instar larval stage, in situ reporter) PMID:29609607
- babo (baboon): (third instar larval stage, RT-PCR) PMID:19766717
- mir-13b-2 (mir-13b-2 stem loop): (embryonic stage 13, RNA in situ) PMID:16330759
- NLaz (Neural Lazarillo): (embryonic stage 16, RNA in situ) PMID:10949044; (embryonic stage 17, RNA in situ) PMID:10949044
- Met (Methoprene-tolerant): (early third instar larval stage, RT-PCR) PMID:21968404
- kn (knot): (embryonic stage 16, in situ reporter) PMID:23063363
- PGRP-LB (Peptidoglycan recognition protein LB): (larval stage, RT-PCR) PMID:26513145
- C1GalTA (Core 1 Galactosyltransferase A): (larval stage, RNA in situ) PMID:18985719
- crp (cropped): (embryonic stage 11, RNA in situ) PMID:25888431
- PGRP-SC2 (Peptidoglycan recognition protein SC2): (larval stage, RT-PCR) PMID:26513145
- app (approximated): (embryonic stage, RNA in situ) PMID:18719403
- DENR (Density regulated protein): (larval stage, RT-PCR) PMID:25043021
- vvl (ventral veins lacking): (embryonic stage 16, in situ reporter) PMID:23063363
- asRNA:CR46453 (antisense RNA:CR46453): (embryonic stage, RNA in situ) PMID:30393032
- GramD1B (GRAM domain containing 1B): (third instar larval stage, RT-PCR) PMID:28257485
- ACC (Acetyl-CoA carboxylase): (third instar larval stage, immunohistochemistry) PMID:22956916
- Ama (Amalgam): (embryonic stage 13, RNA in situ) PMID:10970840; (embryonic stage 15, RNA in situ) PMID:10970840; 1 more
- Mur29B (Mucin related 29B): (third instar larval stage, RT-PCR) PMID:18725942
- dpy (dumpy): (third instar larval stage, RT-PCR) PMID:18725942
- Adar (Adenosine deaminase acting on RNA): (embryonic stage 16, RNA in situ) PMID:19720447; (embryonic stage 14, RNA in situ) PMID:19720447; 2 more
- larp (La related protein): (embryonic stage 16, immunohistochemistry) PMID:10878606; (embryonic stage 16, RNA in situ) PMID:10878606
- path (pathetic): (embryonic stage, in situ reporter) PMID:21425087; (late third instar larval stage, in situ reporter) PMID:12324947
- Xbp1 (X box binding protein-1): (embryonic stage, RNA in situ) PMID:24098723
- Smyd4-1 (SET and MYND domain containing, class 4, member 1): (embryonic stage 16, RNA in situ) PMID:26230726
- Kr-h1 (Kruppel homolog 1): (prepupal stage P1, northern) PMID:10772791
- Spn77Ba (Serpin 77Ba): (larval stage, in situ reporter) PMID:18854145
- CG12773 (uncharacterized protein): (embryonic stage 16, RNA in situ) PMID:19828839; (dorsal closure stage, RNA in situ) PMID:19828839; 9 more
- Eip93F (Ecdysone-induced protein 93F): (prepupal stage P3, northern) PMID:7556910; (prepupal stage P4(i), northern) PMID:7556910; 3 more
- dmt (dalmatian): (embryonic stage 15, RNA in situ) PMID:11102367
- Pebp1 (Phosphatidylethanolamine-binding protein 1): (larval stage, western) PMID:19309003
- tnc (tenectin): (third instar larval stage, RT-PCR) PMID:18725942
- Mur2B (Mucin related 2B): (third instar larval stage, RT-PCR) PMID:18725942
- PGRP-SC1a (Peptidoglycan recognition protein SC1a): (larval stage, RT-PCR) PMID:26513145
- capt (capulet): (embryonic stage 12, immunohistochemistry) PMID:12441051; (embryonic stage 13, immunohistochemistry) PMID:12441051
- mthl10 (methuselah-like 10): (larval stage, RT-PCR) PMID:29229844
- Marf (Mitochondrial assembly regulatory factor): (embryonic stage 13, RNA in situ) PMID:12128227
- exex (extra-extra): (embryonic stage 11, immunohistochemistry) PMID:12417636; (late extended germ band stage, immunohistochemistry) PMID:12417636; 3 more
- shn (schnurri): (embryonic stage 16, in situ reporter) PMID:12618403
- Spn55B (Serpin 55B): (third instar larval stage, RT-PCR) PMID:28257485
- asRNA:CR46470 (antisense RNA:CR46470): (embryonic stage 8, RNA in situ) PMID:30393032
- gce (germ cell-expressed bHLH-PAS): (early third instar larval stage, RT-PCR) PMID:21968404
- Hsp26 (Heat shock protein 26): (embryonic stage 12, RNA in situ) PMID:11035778
- nocte (no circadian temperature entrainment): (larval stage, in situ reporter) PMID:36271407
- trio (trio): (embryonic stage 13, RNA in situ) PMID:10798395; (embryonic stage 16, RNA in situ) PMID:10798396; 2 more
- Rnp4F (RNA-binding protein 4F): (embryonic stage 14, immunohistochemistry) PMID:17582706; (embryonic stage 14, RNA in situ) PMID:17582706
- Gr66a (Gustatory receptor 66a): (larval stage, in situ reporter) PMID:11257221
- Galphao (G protein alpha subunit o): (embryonic stage 16, in situ reporter) PMID:10352022; (embryonic stage 15, in situ reporter) PMID:10352022; 1 more
- mav (maverick): (embryonic stage 17, RNA in situ) PMID:10906462; (embryonic stage 13, RNA in situ) PMID:10906462; 3 more
- Swim (Secreted Wg-interacting molecule): (larval stage, RT-PCR) PMID:22203956
- Fkbp12 (FK506-binding protein 12kD): (embryonic stage 11, RNA in situ) PMID:30637096; (embryonic stage 17, RNA in situ) PMID:30637096; 9 more
- Fak (Focal adhesion kinase): (embryonic stage 16, immunohistochemistry) PMID:10585440; (embryonic stage 17, immunohistochemistry) PMID:10585440
- CCHa2 (CCHamide-2): (larval stage, immunohistochemistry) PMID:26020940; (larval stage, RT-PCR) PMID:26020940
- stich1: (embryonic stage 11, RNA in situ) PMID:11102367; (embryonic stage 16, RNA in situ) PMID:11102367; 9 more
- fru (fruitless): (embryonic stage 16, in situ reporter) PMID:23063363
- Eglp2 (Entomoglyceroporin 2): (embryonic stage 17, RNA in situ) PMID:15800049
- Cyfip (Cytoplasmic FMR1 interacting protein): (embryonic stage 12, RNA in situ) PMID:12818175; (embryonic stage 15, immunohistochemistry) PMID:12818175; 3 more
- stv (starvin): (embryonic stage 17, immunohistochemistry) PMID:20060297
- Larp7 (La related protein 7): (larval stage, immunohistochemistry) PMID:22379134
- GlcAT-P (Glucuronyltransferase P): (embryonic stage 17, in situ reporter) PMID:22132223
- Ada3 (transcriptional Adaptor 3): (third instar larval stage, RNA in situ) PMID:17967867
- Arl2 (ADP ribosylation factor-like 2): (third instar larval stage, RT-PCR) PMID:26953351
- Smyd4-4 (SET and MYND domain containing, class 4, member 4): (embryonic stage 16, RNA in situ) PMID:26230726
- Muc68D (Mucin 68D): (third instar larval stage, RT-PCR) PMID:18725942
- Dnz1 (DNZDHHC/NEW1 zinc finger protein 11): (embryonic stage, RNA in situ) PMID:18719403
- whd (withered): (larval stage, RT-PCR) PMID:20061394
- mthl1 (methuselah-like 1): (embryonic stage, RNA in situ) PMID:22711569
- Sas10 (Something about silencing 10): (embryonic stage 14, RNA in situ) PMID:17582706
- Src42A (Src oncogene at 42A): (embryonic stage 14, RNA in situ) PMID:18539923
- Ide (Insulin degrading metalloproteinase): (third instar larval stage, RT-PCR) PMID:24430872
- PGRP-SC1b (Peptidoglycan recognition protein SC1b): (larval stage, RT-PCR) PMID:26513145
- CG3106 (uncharacterized protein): (third instar larval stage, RT-PCR) PMID:28257485
- pbl (pebble): (embryonic stage 16, RNA in situ) PMID:10640710; (embryonic stage 17, RNA in situ) PMID:10640710
- schlank (schlank): (embryonic stage 14, RNA in situ) PMID:21907829; (embryonic stage 15, immunohistochemistry) PMID:21907829; 2 more
- ClC-b (Chloride channel-b): (larval stage, in situ reporter) PMID:28579255
- Gmap (Golgi microtubule-associated protein): (dorsal closure stage, RNA in situ) PMID:16904228; (embryonic stage 12, RNA in situ) PMID:16904228; 4 more
- CAP (CAP): (embryonic stage 16, immunohistochemistry) PMID:23293294
- Gr2a (Gustatory receptor 2a): (larval stage, in situ reporter) PMID:11257221

Identifier: FBbt:00007512
Parent terms: is a gut; part of embryonic/larval alimentary canal
Child terms with annotated genes: embryonic/larval foregut (435); embryonic/larval midgut (1939); embryonic/larval hindgut (273); larval caeca region (399); larval enterocyte (83)
